DMRTA2 (DMRT like family A2)
Homo sapiens, ChEA3 tissue library, retina

Content: genes co-expressed with the factor in samples of this tissue

Co-expressed genes (300):
MYOC KRT12 TACSTD2 ADH7 GJB2 CALML3 ANGPTL7 AQP5 CLCA2 MMP10 UPK1B CCL21 GJB6 HCAR2 KERA APOD CLCA4 PLA2G2A KRT5 SCEL COL17A1 ETNPPL DSG1 CEACAM6 KRT24
AQP7P5 APOBEC3A IL1RN KRT3 ST14 IL20RB CLDN8 UPK3BL1 CHI3L2 LYPD3 MUC21 KRT13 FAM3D SERPING1 HCG22 FOXE3 CRYBA1 CXCL17 IGHV1-58 GPHB5 IGHV4-55 TMEM100 CRYBB2 CRYBA2 ALDH3A1
VGLL1 LAD1 CEACAM5 MIP CRYGS SLC34A2 CRYBA4 LGALS7 HCAR3 ESRP1 BFSP1 OPTC KIAA0040 S100A14 VIT CSTA GJA8 MYH11 CAPNS2 CRYBB3 EVPL GJA3 CHI3L1 GPR15LG MARCO
LYVE1 TP63 RBBP8NL BFSP2 TSPAN1 TMPRSS11D TMEM273 CRYBB1 ALOX15B CFB HSD11B1 EHF MPZL2 CBLC TNS4 C1orf116 SYNPO2 TRAV28 TMPRSS4 EMILIN2 MSMB MMP3 SYT8 CALML5 DSG3
FMO2 XDH MLANA RHOU PTK6 PLVAP IRAG1 TMEM114 ZNF750 KRT15 S100A9 FAM20A GNA15 LIM2 RSPO4 AEBP1 IFITM1 RGS2 UNC93A LMX1B KRT4 ERICH5 GRP SLC6A14 AOC3
SCNN1A F5 GJB5 AOC2 PERP LGSN FABP5P7 KRT14 PITX2 OTOP2 GALNT3 IRF6 RARRES1 EDN3 AQP3 AL031664.1 CXCL14 ANP32BP2 SAA1 CPAMD8 ATP6V1C2 MFSD6L CHRM3 FABP5 CAMP
MAFB RP11-380D15.2 KRT16P4 DSC3 RAB28P3 CCL23 LGALS7B SCUBE1 RP11-511B23.4 DSP CRYGB ADRA2A FGFBP1 OVOL1 CRYGD PPP1R12B ITGB6 TGM1 TGFB3 TRIM29 CERS3 DCN SLC13A4 SLPI GPHA2
DUOXA1 BICDL2 SERPINB3 OR7C1 CRNN ALDH1A1 CEACAM4 OR4A16 IL20RA PRX GPR87 PPP1R1B SCARA5 LY6D LSP1 HGD LENEP P2RY14 SPRR3 SOX1 SLAMF6P1 NTN1 PRELP CRCT1 CRISPLD2
SPRR2A SPRR1A SPRR1B FKBP5 KRT6A DEFB4A MMP27 KRT16 KRT6C TUBAL3 RP11-597M17.2 ISLR AGR2 KRT6B DEFB4B SPRR2E TRBJ1-4 RASSF5 OR4A12P IGHV3-65 CSF3 MT1A HPGD IGHV3OR16-8 GBP2
SPRR2D CTC-518B2.8 MT1CP SIGLEC1 COMP RASSF6 DEFB1 PROM2 SAA2 SCGB2A1 B3GNT3 KRTDAP RP11-96J19.1 PI3 BCAS1 CSRP2 VAMP8 ELF3 VCAM1 AC007742.3 ELOCP26 TRAV8-4 CH17-212P11.5 RP11-483E23.5 F13A1
KLF5 DES TNFSF10 RNASEH2CP1 MRC1 EMP1 MUC15 KRT17 POU5F1P7 AC004006.2 CRYGA MOB1AP1 FOXC1 FGFBP2 RGS5 FAT2 S100A2 TRAV20 YWHAEP7 BOLA3P2 CYP1B1 PPL PRYP4 AL365273.1 BTBD16
CRTAC1 FP325317.1 UGT1A3 IRF4 TMIE CLDN17 VAV3 SLURP1 OSR2 CCKAR RP11-123G9.1 DUOX2 FMOD BOC SDR16C5 TNXB THBS4 NECTIN4 IGHV1-45 EGLN3 KRT27 HTR2A NAMPT IVL MUC1
